# Protein hydroxylation

Organism: Homo sapiens
Source: Harmonizome dataset Reactome Pathways 2024
Set type: pathway
Association: protein-pathway associations from curated pathways
Measurement: association by literature curation

The addition of a hydroxy group to a protein amino acid. (Gene Ontology, GO_0018126)

Genes (20):
- OGFOD1 (2-oxoglutarate and iron dependent oxygenase domain containing 1)
- ETF1 (eukaryotic translation termination factor 1)
- RPS6 (ribosomal protein S6)
- JMJD7 (jumonji domain containing 7)
- DRG2 (developmentally regulated GTP binding protein 2)
- DRG1 (developmentally regulated GTP binding protein 1)
- U2AF2 (U2 small nuclear RNA auxiliary factor 2)
- F9 (coagulation factor IX)
- ZC3H15 (zinc finger CCCH-type containing 15)
- RCCD1 (RCC1 domain containing 1)
- KDM8 (lysine demethylase 8 (putative))
- JMJD4 (jumonji domain containing 4)
- ASPH (aspartate beta-hydroxylase)
- RPS23 (ribosomal protein S23)
- RIOX2 (ribosomal oxygenase 2)
- RPL27A (ribosomal protein L27a)
- RIOX1 (ribosomal oxygenase 1)
- RPL8 (ribosomal protein L8)
- RWDD1 (RWD domain containing 1)
- JMJD6 (jumonji domain containing 6, arginine demethylase and lysine hydroxylase)

Link: https://reactome.org/PathwayBrowser/#/R-HSA-9629569
